# Action myoclonus-renal failure syndrome ORPHA:163696

Organism: Homo sapiens
Source: Enrichr library Orphanet Augmented 2021
Set type: genes associated with a disease
Resource: http://www.orphadata.org/

Genes (101):
- SPRED1 (sprouty related EVH1 domain containing 1)
- PSD3 (pleckstrin and Sec7 domain containing 3)
- CTTNBP2NL (CTTNBP2 N-terminal like)
- SEPTIN10 (septin 10)
- MYO1B (myosin IB)
- LRP11 (LDL receptor related protein 11)
- SOCS6 (suppressor of cytokine signaling 6)
- RAI14 (retinoic acid induced 14)
- MAP4K3 (mitogen-activated protein kinase kinase kinase kinase 3)
- NUDT12 (nudix hydrolase 12)
- LAMB2 (laminin subunit beta 2)
- GNS (glucosamine (N-acetyl)-6-sulfatase)
- EPS8 (EGFR pathway substrate 8, signaling adaptor)
- CTNND1 (catenin delta 1)
- SH3BP4 (SH3 domain binding protein 4)
- CPE (carboxypeptidase E)
- CDC42BPB (CDC42 binding protein kinase beta)
- APP (amyloid beta precursor protein)
- TBC1D9 (TBC1 domain family member 9)
- PRRG1 (proline rich and Gla domain 1)
- GPR107 (G protein-coupled receptor 107)
- LAMC1 (laminin subunit gamma 1)
- SCARB2 (scavenger receptor class B member 2)
- RHBDF1 (rhomboid 5 homolog 1)
- TBC1D16 (TBC1 domain family member 16)
- SDC3 (syndecan 3)
- TMEM47 (transmembrane protein 47)
- PPIC (peptidylprolyl isomerase C)
- TJP1 (tight junction protein 1)
- PLPP3 (phospholipid phosphatase 3)
- SH3RF1 (SH3 domain containing ring finger 1)
- ITGB5 (integrin subunit beta 5)
- APLP2 (amyloid beta precursor like protein 2)
- ADCY6 (adenylate cyclase 6)
- RBFOX2 (RNA binding fox-1 homolog 2)
- FN1 (fibronectin 1)
- ARHGEF10L (Rho guanine nucleotide exchange factor 10 like)
- ZNF112 (zinc finger protein 112)
- RUSC2 (RUN and SH3 domain containing 2)
- SEMA3C (semaphorin 3C)
- WLS (Wnt ligand secretion mediator)
- DDAH1 (dimethylarginine dimethylaminohydrolase 1)
- AMOTL2 (angiomotin like 2)
- RND3 (Rho family GTPase 3)
- CDC42EP4 (CDC42 effector protein 4)
- ARHGEF17 (Rho guanine nucleotide exchange factor 17)
- ITGAV (integrin subunit alpha V)
- ATRN (attractin)
- SH3PXD2B (SH3 and PX domains 2B)
- SASH1 (SAM and SH3 domain containing 1)
- LGR4 (leucine rich repeat containing G protein-coupled receptor 4)
- PALLD (palladin, cytoskeletal associated protein)
- TIMP2 (TIMP metallopeptidase inhibitor 2)
- HTRA1 (HtrA serine peptidase 1)
- CLDN12 (claudin 12)
- TRIM2 (tripartite motif containing 2)
- PARVA (parvin alpha)
- SNX7 (sorting nexin 7)
- EGFR (epidermal growth factor receptor)
- COL6A1 (collagen type VI alpha 1 chain)
- DPYSL3 (dihydropyrimidinase like 3)
- ADAM9 (ADAM metallopeptidase domain 9)
- PCYOX1 (prenylcysteine oxidase 1)
- BACE1 (beta-secretase 1)
- STARD13 (StAR related lipid transfer domain containing 13)
- PCDHGC3 (protocadherin gamma subfamily C, 3)
- GNG12 (G protein subunit gamma 12)
- NFE2L1 (NFE2 like bZIP transcription factor 1)
- ANKRD50 (ankyrin repeat domain 50)
- KITLG (KIT ligand)
- CD276 (CD276 molecule)
- RASAL2 (RAS protein activator like 2)
- ASPH (aspartate beta-hydroxylase)
- CAMSAP2 (calmodulin regulated spectrin associated protein family member 2)
- LIMCH1 (LIM and calponin homology domains 1)
- RAPH1 (Ras association (RalGDS/AF-6) and pleckstrin homology domains 1)
- ASAP2 (ArfGAP with SH3 domain, ankyrin repeat and PH domain 2)
- GOLM1 (golgi membrane protein 1)
- TCAF1 (TRPM8 channel associated factor 1)
- UNC13B (unc-13 homolog B)
- BMPR2 (bone morphogenetic protein receptor type 2)
- DYNC1LI2 (dynein cytoplasmic 1 light intermediate chain 2)
- FAM114A1 (family with sequence similarity 114 member A1)
- TSPAN3 (tetraspanin 3)
- SH3D19 (SH3 domain containing 19)
- TEAD1 (TEA domain transcription factor 1)
- SDC2 (syndecan 2)
- EPB41L1 (erythrocyte membrane protein band 4.1 like 1)
- YAP1 (Yes1 associated transcriptional regulator)
- WDFY3 (WD repeat and FYVE domain containing 3)
- FKBP9 (FKBP prolyl isomerase 9)
- CYFIP1 (cytoplasmic FMR1 interacting protein 1)
- DOCK1 (dedicator of cytokinesis 1)
- RTN4 (reticulon 4)
- NCKAP1 (NCK associated protein 1)
- PTPN21 (protein tyrosine phosphatase non-receptor type 21)
- PON2 (paraoxonase 2)
- KCTD3 (potassium channel tetramerization domain containing 3)
- CTNNA1 (catenin alpha 1)
- WASL (WASP like actin nucleation promoting factor)
- OCRL (OCRL inositol polyphosphate-5-phosphatase)
